PROP1 (PROP paired-like homeobox 1)
Homo sapiens, ChEA3 tissue library, adipose

Content: genes co-expressed with the factor in samples of this tissue

Co-expressed genes (300):
MTCO1P48, OR1I1, RESP18, AVPR1B, GAB4, RP11-421K23.1, ARAFP2, KRT42P, OR2AT4, RP11-61G24.1, MTCO1P49, FGFR3P1, OR1P1, MTND6P14, RP11-144M17.1, MTCO1P47, AC092933.4, OR51N1P, MTND4P31, OPN1LW, PRR30, TCHHL1, RP11-417J1.3, ERVW-2, KIR3DL3,
KRTAP10-5, PRR20C, KIR3DL2, AGBL4, OR6P1, RP11-313I2.7, KLK14, RP11-505K1.1, WASF1P1, TFAP2D, CA10, RP11-684B20.1, MTCYBP23, COX6B2, OR6D1P, MUC17, SRRM1P3, NPAP1P4, RP11-747H12.3, EDDM3B, OR1D2, GUSBP12, GSX1, FAM221B, ZNF859P,
OR5M5P, RP11-432M8.5, SSX5, OPN1MW3, PRR20A, PRR20B, PRR20D, PRR20E, MUC12, RP11-463C8.5, AC026369.1, DPYSL5, RP11-342M3.2, MTND5P35, OR11H13P, DIPK1C, GRM2, OPRPN, GOLGA6L1, RP11-75A9.1, RP11-93I21.2, RNASE11, FRMPD2, MTND4P2, RP11-566K19.12,
KNOP1P5, OR6C4, P2RX5-TAX1BP3, HYDIN, TRIM77BP, GGT2P, MTND5P21, PCDH11X, SLC7A15P, AC009299.4, SSX2, HNRNPA3P14, AC018880.1, ITIH6, LBX1, OR1D4, KRTAP9-6, IL9RP2, KRT8P22, AK6P2, SLC19A4P, ADAM29, HHLA2, OR2T1, UGT3A1,
MTCYBP13, DUOX2, RP11-359H3.4, AK6P1, MTND5P1, LRRK1, OR6M2P, KRT126P, PAEP, AZGP1P2, HNRNPDP1, RP11-62C3.10, UBE2DNL, TPRX1, KLF2P2, C10orf71, MTCYBP20, DCAF8L1, XXBAC-BCX105G6.12, EEF1GP6, CALB1, RP11-483E23.2, CHRNB4, OR5M11, OR11I1P,
OR4D2, GS1-388B5.1, NCAN, ABHD12B, OR6C75, OR2G1P, SCGB3A2, GOLGA6L7, SLC6A11, UBTFL1, FAR2P1, AIFM1P1, PCDH11Y, CT45A2, GABRQ, OR2AF1P, PRR27, POU2AF1, NPAP1P6, REXO1L1P, SPATA31A7, OR2H5P, MTND6P9, CYP4F30P, GABRP,
FOXB1, MTCYBP12, HDGFL1, SPATA3, MROH7, MTND4P8, OR2T5, MYOZ3, HTR1D, GFI1B, PACRGL, FAM169BP, MTND5P9, RP11-793H4.1, VDAC1P13, OR2T34, RP5-1121H13.1, GARIN3, PLA2G2C, MTCO2P23, KRTAP10-8, OR10P1, C1orf94, RTBDN, PRAMEF25,
BCL9P1, HHLA1, SPATA31D4, AGBL1, RP11-97C18.1, PCSK5, CACNA1B, TMEM212, OR4D9, OR6B2, OR6Y1, MGC2752, TPM3P2, ZNF620, CRX, RP11-159H10.1, ZDHHC22, CA5A, AC139712.2, AL356289.1, IRGM, CYP2B6, RNFT2, RP11-240B13.2, ZNF554,
CDC27P3, SALL1P1, GOLGA6L6, GU182357.6, MTCO3P18, CFAP92, ZNF556, SCN2B, SPMAP2, MAS1, MTND5P23, OR5B21, SFTPB, DEFB129, MUC13, AL354828.1, CATSPER4, AC110926.4, DAO, MTATP6P3, OR10H4, RP11-281B1.2, MTCYBP5, HRG, NANOGP10,
GOLGA8G, SH2D3A, NAT16, GPX5, PRM2, MTND5P12, TCEAL5, TBC1D8B, RP11-25D10.2, ATP9B, TMEM182, OR52R1, AC012513.4, TEX13D, U82695.5, OR8G1, CFAP54, ST8SIA2, OR51S1, SULT2A1, MS4A18, HMGB1P32, MAB21L3, HNRNPA1P24, OR4A14P,
ASTN2, SERPINA7, FSHR, FUT3, MUC3A, SPATA31D1, MTCO1P1, POM121L6P, SLC22A8, GABRA6, SULT1B1, LRRD1, OR52P2P, CH17-128G5.1, RP11-65B23.3, CYSLTR1, ORC4, PHF21B, USP17L20, RP11-255B23.1, RP11-395L14.13, OR1M1, SAXO5, IDO2, KCNJ9,
PSG2, OR10G3, OR7D2, CFAP74, HTR4, SMR3A, OR2AJ1, LRTOMT, MAST1, FSIP2, KCNH6, OR8G7P, ATXN3, NOS1, RPS6P20, BLOC1S6, MTCO2P25, TMEM45A, RP3-522P13.2, SPANXN1, CBX1P5, KCNK18, MUC4, VAX1, RP5-1000K24.2
